NONHSAG054798
Homo sapiens, miEAA, NPInter mature

microRNAs (9):
- hsa-miR-744-3p
- hsa-miR-129-5p
- hsa-miR-29a-5p
- hsa-miR-6088
- hsa-miR-4770
- hsa-miR-338-3p
- hsa-miR-299-3p
- hsa-miR-29b-2-5p
- hsa-miR-143-3p
